ventral thalamus
Danio rerio, FishEnrichr library Phenotype GeneRIF Predicted zscore

Set type: genes predicted for the term from their co-expression with genes already linked to it

Genes (41):
pou3f2b, bhlhe22, agrn, appa, hsp70.3, kidins220b, hsp90aa1.2, nr2f1a, nxph1, appb, npas4a, unc5b, mab21l1, six3b, dpysl3, en2a, tcf7l2, vamp2, nr2e1, irx4a, cdk5r1b, gap43, clstn1, lmx1bb, kcnip3b,
ldb2a, shhb, fezf2, ctnnb1, sim1a, otpb, nr2f2, kif1b, tgfbi, zbtb33, zic3, vsx1, ewsr1a, evx2, slit1a, msi2b
